# temporal lobe epilepsy

Organism: Mus musculus
Source: Rat Genome Database disease ontology annotations
Evidence codes: HEP high-throughput expression pattern; IAGP association of genotype and phenotype; IEP expression pattern; ISO sequence orthology

A focal epilepsy that is characterized by recurrent, unprovoked focal seizures that originate in the temporal lobe of the brain and last about one or two minutes.

Genes annotated directly (87):
- Mmp9 (matrix metallopeptidase 9): ISO PMID:22459050
- Slc12a2 (solute carrier family 12, member 2): ISO from CTD PMID:19674083
- Hdac2 (histone deacetylase 2): ISO PMID:21987499
- Ntrk2 (neurotrophic tyrosine kinase, receptor, type 2): ISO PMID:11226670
- Shh (sonic hedgehog signaling molecule): ISO PMID:21376786
- mt-Co3 (cytochrome c oxidase III, mitochondrial): ISO from CTD PMID:17092649
- Kcna1 (potassium voltage-gated channel, shaker-related subfamily, member 1): IAGP from MouseDO
- Glud1 (glutamate dehydrogenase 1): ISO PMID:18381650
- Kcnab1 (potassium voltage-gated channel, shaker-related subfamily, beta member 1): susceptibility, ISO PMID:21333500
- Vdr (vitamin D (1,25-dihydroxyvitamin D3) receptor): ISO from CTD PMID:18534255
- Reln (reelin): ISO PMID:19287316 | severity, ISO PMID:12122039
- Bdkrb1 (bradykinin receptor, beta 1): ISO from CTD PMID:15196965
- Cacna1a (calcium channel, voltage-dependent, P/Q type, alpha 1A subunit): ISO PMID:10448056
- Dcx (doublecortin): ISO PMID:20888264
- Kcnn4 (potassium intermediate/small conductance calcium-activated channel, subfamily N, member 4): ISO PMID:25016931
- Dlg4 (discs large MAGUK scaffold protein 4): ISO PMID:11226670
- Npy (neuropeptide Y): ISO from CTD PMID:15716408 | treatment, ISO PMID:18477594
- Dbn1 (drebrin 1): ISO PMID:21240918
- Actb (actin, beta): ISO PMID:11226670
- Npy1r (neuropeptide Y receptor Y1): ISO PMID:15337376
- Nos1 (nitric oxide synthase 1, neuronal): ISO PMID:11226670
- P2rx7 (purinergic receptor P2X, ligand-gated ion channel, 7): ISO from CTD PMID:12121326
- Foxo3 (forkhead box O3): ISO PMID:23278239
- Kdr (kinase insert domain protein receptor): ISO from CTD PMID:17533168
- Rasgrf1 (RAS protein-specific guanine nucleotide-releasing factor 1): ISO PMID:23200899
- Slc32a1 (solute carrier family 32 (GABA vesicular transporter), member 1): IAGP from MouseDO
- Arhgap33 (Rho GTPase activating protein 33): HEP PMID:30996354
- Slc6a1 (solute carrier family 6 (neurotransmitter transporter, GABA), member 1): IEP PMID:15248296
- Mical1 (microtubule associated monooxygenase, calponin and LIM domain containing 1): ISO from ClinVar PMID:17576681
- Fyn (Fyn proto-oncogene, Src family tyrosine kinase): ISO PMID:11226670
- Vdac2 (voltage-dependent anion channel 2): ISO PMID:18186018
- Grik5 (glutamate receptor, ionotropic, kainate 5 (gamma 2)): ISO PMID:11226670; ISO PMID:9848088
- Fos (Fos proto-oncogene, AP-1 transcription factor subunit): treatment, ISO PMID:33559830
- Grin2b (glutamate receptor, ionotropic, NMDA2B (epsilon 2)): ISO PMID:9761317
- Aqp4 (aquaporin 4): ISO PMID:19864112
- Slc12a5 (solute carrier family 12, member 5): ISO from CTD PMID:19674083
- Mtor (mechanistic target of rapamycin kinase): ISO PMID:19474323
- Pgf (placental growth factor): ISO PMID:22079325
- Ptprz1 (protein tyrosine phosphatase receptor type Z, polypeptide 1): ISO PMID:11292447
- Bdkrb2 (bradykinin receptor, beta 2): ISO from CTD PMID:15196965
- Mapt (microtubule-associated protein tau): ISO PMID:28595035
- Cabp1 (calcium binding protein 1): ISO PMID:12941472
- Adk (adenosine kinase): ISO PMID:21635241
- Crh (corticotropin releasing hormone): ISO PMID:9037416
- Slc1a1 (solute carrier family 1 (neuronal/epithelial high affinity glutamate transporter, system Xag), member 1): ISO from CTD PMID:11906504
- mt-Nd1 (NADH dehydrogenase 1, mitochondrial): IEP PMID:10581412
- Cdc42 (cell division cycle 42): ISO PMID:19700661
- Ywhaq (tyrosine 3-monooxygenase/tryptophan 5-monooxygenase activation protein theta): ISO PMID:16981892
- Pdyn (prodynorphin): ISO PMID:11835385
- Grm3 (glutamate receptor, metabotropic 3): ISO from CTD PMID:18804094
- Grm2 (glutamate receptor, metabotropic 2): ISO from CTD PMID:18804094
- Hcn1 (hyperpolarization activated cyclic nucleotide gated potassium channel 1): ISO PMID:12890777; ISO PMID:21905079
- Grm5 (glutamate receptor, metabotropic 5): ISO from CTD PMID:15694259
- Cnr1 (cannabinoid receptor 1): ISO from CTD PMID:20498848
- Grm1 (glutamate receptor, metabotropic 1): ISO PMID:11226670; ISO from CTD PMID:15694259
- P2rx4 (purinergic receptor P2X, ligand-gated ion channel 4): ISO from CTD PMID:19084381
- Ak2 (adenylate kinase 2): ISO PMID:22246993
- Homer2 (homer scaffolding protein 2): ISO PMID:18186018
- Vegfa (vascular endothelial growth factor A): ISO from CTD PMID:17533168
- Crhbp (corticotropin releasing hormone binding protein): ISO PMID:9037416
- Add1 (adducin 1): ISO PMID:11226670
- Trpv1 (transient receptor potential cation channel, subfamily V, member 1): ISO from CTD PMID:20144892
- Avp (arginine vasopressin): ISO PMID:12438923
- Dtnbp1 (dystrobrevin binding protein 1): ISO PMID:22337344
- Cxcr4 (C-X-C motif chemokine receptor 4): ISO PMID:28104461
- Rgma (repulsive guidance molecule family member A): ISO PMID:25420768
- Napa (N-ethylmaleimide sensitive fusion protein attachment protein alpha): ISO PMID:26156199
- Cyfip1 (cytoplasmic FMR1 interacting protein 1): ISO PMID:26000921
- Mbp (myelin basic protein): ISO PMID:23727401
- Agt (angiotensinogen): ISO PMID:22542773
- Homer1 (homer scaffolding protein 1): ISO PMID:15691715
- Abcb1a (ATP-binding cassette, sub-family B member 1A): ISO PMID:15380564
- Tek (TEK receptor tyrosine kinase): ISO from CTD PMID:17533168
- Slit2 (slit guidance ligand 2): ISO from CTD PMID:20153733
- Abcb1b (ATP-binding cassette, sub-family B member 1B): ISO PMID:16928449
- Prickle1 (prickle planar cell polarity protein 1): treatment, ISO PMID:21905079
- Ano4 (anoctamin 4): ISO from ClinVar
- Grm4 (glutamate receptor, metabotropic 4): ISO from CTD PMID:15694259
- Ywhaz (tyrosine 3-monooxygenase/tryptophan 5-monooxygenase activation protein, zeta polypeptide): ISO PMID:16981892
- Azgp1 (alpha-2-glycoprotein 1, zinc): ISO PMID:28576733
- Nsf (N-ethylmaleimide sensitive fusion protein): ISO PMID:11226670
- Map2 (microtubule-associated protein 2): ISO PMID:22265658
- Gdnf (glial cell line derived neurotrophic factor): treatment, ISO PMID:25105891
- Glul (glutamate-ammonia ligase): IAGP from MouseDO; ISO PMID:14723991; ISO PMID:18669513
- Kcnc4 (potassium voltage gated channel, Shaw-related subfamily, member 4): ISO from CTD PMID:20971086
- Casp2 (caspase 2): disease progression, ISO PMID:17627033
- Npy2r (neuropeptide Y receptor Y2): ISO PMID:15337376; ISO from CTD PMID:15716408

Further genes annotated to more specific terms (5):
Cpa6, Gal, Grin2a, Lgi1, Nprl3

Identifier: DOID:3328
Synonyms: childhood benign psychomotor epilepsy; familial temporal epilepsy; familial temporal lobe epilepsy; lateral temporal epilepsy; temporal lobe epilepsies; TLE
Parent terms: is a focal epilepsy
Child terms with annotated genes: familial temporal lobe epilepsy 1 (4); familial temporal lobe epilepsy 3 (1); familial temporal lobe epilepsy 7 (1); familial temporal lobe epilepsy 5 (1); familial temporal lobe epilepsy 8 (1); familial temporal lobe epilepsy 2 (1)
